Organism: Homo sapiens
Source: DISEASES (Jensen lab), knowledge channel; confidence from 1 to 5

Genes annotated directly: confidence 5, MedlinePlus (7):
- BIN1 (bridging integrator 1)
- CCDC78 (coiled-coil domain containing 78)
- DNM2 (dynamin 2)
- MTM1 (myotubularin 1)
- RYR1 (ryanodine receptor 1)
- SPEG (striated muscle enriched protein kinase)
- TTN (titin)

Term: centronuclear myopathy
A congenital structural myopathy characterized by abnormally located nuclei in skeletal muscle cells. The nuclei are located in the center of the cell, instead of their normal location at the periphery.
Identifier: DOID:14717
Synonyms: centronuclear myopathies; MTM1; myotubular myopathies; myotubular myopathy; myotubular myopathy 1
Parent terms: is a congenital structural myopathy
Child terms with annotated genes: centronuclear myopathy X-linked (1)
